Organism: Homo sapiens
Source: Gene Ontology annotations
Aspect: biological process
Evidence codes: IDA direct assay; IEA electronic annotation; IEP expression pattern; IMP mutant phenotype; ISS sequence or structural similarity

Genes annotated directly (10):
- FGFR2 (fibroblast growth factor receptor 2): involved in, IEA
- HMGA2 (high mobility group AT-hook 2): involved in, IMP PMID:17624332
- ITGA2 (integrin subunit alpha 2): involved in, IEP PMID:23154389
- ITGA3 (integrin subunit alpha 3): involved in, IEP PMID:23154389
- ITGA8 (integrin subunit alpha 8): involved in, IEP PMID:23154389
- ITGB1 (integrin subunit beta 1): involved in, IEP PMID:23154389; IEA
- ITGB3 (integrin subunit beta 3): involved in, IEP PMID:23154389; IEA
- ITGB4 (integrin subunit beta 4): involved in, IEP PMID:23154389
- KDM6B (lysine demethylase 6B): involved in, IEA; ISS PMID:23856522
- MIR145 (microRNA 145): involved in, IDA PMID:19409607

Further genes annotated to more specific terms (8):
BMP4 EYA2 HOXA11 KLF4 PAX2 SIX2 TAF10 TRIM15

GO term: mesodermal cell differentiation
The process in which a relatively unspecialized cell acquires the specialized features of a mesoderm cell.
Identifier: GO:0048333
Synonyms: mesoderm cell differentiation
Parent terms: is a cell differentiation; part of mesoderm formation
Child terms with annotated genes: mesodermal cell fate commitment (6); lateral mesodermal cell differentiation (1); intermediate mesodermal cell differentiation (1)
